# PD233637

Organism: Homo sapiens
Source: Probes & Drugs

Targets (4):
- ALDH1A1 (aldehyde dehydrogenase 1 family member A1): biochemical pActivity 4.4
- FTL (ferritin light chain): biochemical pActivity 4.8
- MAPT (microtubule associated protein tau): biochemical pActivity 4.75
- RORC (RAR related orphan receptor C): biochemical pActivity 4.8
